MAZ (MYC associated zinc finger protein)
Homo sapiens, ChEA3 tissue library, liver

Content: genes co-expressed with the factor in samples of this tissue

Co-expressed genes (300):
TRIM17, NEURL4, FBXL19, ZNF629, E2F4, SPNS1, RHOBTB2, EDC4, GAPDHS, TDH, RPS10, GOLGA2P10, FIGNL2, CSPG4P10, PPP1R9B, PCBP1, PRMT2IP, PDPK1, ZSWIM9, CHFR, EEF1D, TMEM191B, ZNF205, ATXN7L3, ALX3,
ZNF710, AHCY, FOXK2, SIX5, NAA60, ATXN2L, TOMM40, SLC12A5, GFER, BAHD1, RP11-250H24.2, SELENON, MAP2K2, ATP2A1, ERVMER34-1, MBLAC1, MYADML2, BMS1, ARIH2, VPS11, PCBP2, MANEAL, STRIP1, BEND3, CTDNEP1,
PBX2, PABPC4, RP11-55J15.2, CPSF1P1, DDN, GOLGA2P7, C6orf47, CPSF1, CSPG4P11, MTA1, KHSRP, AXIN1, FBP2, ZBTB45P1, CEP131, RP11-23J9.6, SMURF2P1, FKBP4, RBM19, EIF4ENIF1, AGAP14P, ZNRF2P2, U2AF2, CTD-2666L21.1, C3orf80,
MLEC, GGA2, RP11-723O4.3, OOSP1, ZNF512, AC018804.6, PIK3R2, DEF8, UNC119B, AC004840.8, ZBTB45, AP000347.4, XKR7, JRK, DUXAP8, RP11-141C7.5, PARG, KIAA1614, PGP, ZFAT, PYY2, RP11-392E22.5, RP3-465N24.5, TBC1D3B, NUTM2D,
RPL13AP25, BEND3P1, CCDC150P1, RP11-551L14.8, CATSPERZ, RFPL2, SMIM10L2B, NOMO2, CAPN15, RPL13AP7, RP11-303G3.6, AC213203.1, ENPP7P1, RP11-27I1.4, RCN1, RP11-1281K21.2, C5orf67, ZNF550, NOL12, FAM86B3P, MDC1, CTC-250P20.2, ZBTB32, GFOD3P, PAX9,
FLRT1, RP11-119D9.4, DUSP9, CCL27, OS9, BMS1P22, EHMT2, PRIM2, PAGR1, SLC4A2, GTF3C2, CDRT15P1, PHF24, RP11-15H20.8, RP11-795F19.5, RIOX1, RECQL4, TBC1D26, CERS2, RP11-330M2.4, AC027682.1, MATN1, AC010642.2, RAB40A, CENPN,
VPS51, PDXDC1, CDIPTOSP, CHTOP, PRPF31, TRPC5OS, RP11-23J9.7, DFFBP1, BCR, GS1-259H13.13, ENPP7P4, CTB-50L17.10, HMGB3P20, RP11-496H1.1, TSPEAR, ENPP7P7, ZNF705EP, LINC03124, ZNRF1, SPDYE12, TRIOBP, RP11-574E24.3, ZNF839, OR2A1, ATE1OSP,
KNOP1, ULK4P2, WDR24, RP11-236F9.2, AC092835.2, PRPH, PCBP2P1, TRPV5, NUP210P3, CPSF4, SCGB1A1, PFN1P6, CHRNB2, LA16C-60H5.7, LA16C-306E5.2, PTCHD3P1, RP3-454G6.2, RPSAP41, SAMD1, RP11-106M3.2, RP11-403I13.9, HOXA4, RP11-407P15.1, RPL23AP34, ASRGL1,
RP11-69H7.2, HMGN2P28, PFN1P4, CTNNBIP1, RP11-81A22.5, PPP1R2P2, NUS1P2, TSGA10IP, RP11-123K3.4, NKX6-2, AC007228.8, PFN1P3, PDPK2P, PDZK1P1, XX-FW81066F1.2, TBC1D14, CTD-2547E10.6, TSSK1B, RPS21P4, FAM25A, AC243587.1, HMGN2P5, HCG22, NOP14, LMAN1L,
CTD-2285G11.1, E4F1, RP11-1221G12.2, NSFL1C, MED28P7, GRAMD1A, CSNK2A3, RP11-508N22.9, RP11-307N16.6, SNF8, IDI2, HMGN2P38, RP11-342A23.1, RP11-100G15.12, RP4-614O4.11, CARM1, UBE2L2, RP11-157L3.6, ZNF705A, CTD-2313N18.7, KRTAP5-2, RP11-15B24.3, AC018735.1, HSFY2, MIPEPP3,
ZNF174, RP11-84A14.6, FGF10, RP11-274B21.13, BMS1P21, RP11-346J10.2, DEFB109D, ST3GAL1P1, SUV39H1, AC005779.2, BP-2171C21.2, OR6M3P, AC007389.1, RP11-343C2.7, RP11-212P7.1, RP11-403I13.4, CCDC86, API5P2, SPINK7, OR5BK1P, RPS6KB2, WASHC2FP, RP11-322E11.6, RP1-302G2.5, GPR79P,
CTC-312O10.2, MUC22, ZNF518A, H3P4, RPTOR, CLCA4, NCOR1P1, AL365273.1, POLDIP2, CCDC179, RP5-937E21.8, RP11-77K12.5, SLC6A21P, FAM91A3P, MSH5-SAPCD1, PMM2, RBBP4P2, RP11-741G21.1, SNX18P26, IFITM4P, FAM25BP, RP11-885B4.2, AC010547.9, RP11-10G12.2, BEND3P3
